Organism: Homo sapiens
Source: Enrichr library MAGMA Drugs and Diseases
Set type: genes mapped to variants associated with a trait
Resource: https://github.com/nybell/drugsets/tree/main/DATA/GENESETS

Genes (16):
ABCB1 ATAD5 CACNA1C CACNA1D CACNA1F CACNA1S CACNG1 CFTR CYP3A5 FOS GFAP NOS2 NR1H4 NR3C2 NTF3 SERPINE1

Set: Nimodipine
